# regulation of tube architecture, open tracheal system

Organism: Drosophila melanogaster
Source: Gene Ontology annotations
Aspect: biological process
Evidence codes: IMP mutant phenotype

Ensuring that tracheal cells form and maintain tubular structures with the correct size and shape for their position in the network. This is essential for efficient flow of gases through the tracheal network.

Genes annotated directly (11):
- awd (abnormal wing discs): involved in, IMP PMID:20516215
- Blimp-1 (Blimp-1): involved in, IMP PMID:16506071
- bou (boudin): involved in, IMP PMID:19502482
- Cht12 (Chitinase 12): involved in, IMP PMID:32770153
- Cht7 (Chitinase 7): involved in, IMP PMID:32770153
- DAAM (Dishevelled Associated Activator of Morphogenesis): involved in, IMP PMID:16469972
- Idgf6 (Imaginal disc growth factor 6): involved in, IMP PMID:32770153
- knk (knickkopf): involved in, IMP PMID:16339194
- rtv (retroactive): involved in, IMP PMID:16339194
- shi (shibire): involved in, IMP PMID:20516215
- uif (uninflatable): involved in, IMP PMID:19818339

Further genes annotated to more specific terms (89):
apn, Atpalpha, bark, btl, btsz, CCT3, Chc, chico, Cht2, Cht5, Cht6, cold, conv, cora, crim, crok, cv-c, DCTN1-p150, deltaCOP, Dhc64C, Dlic, dpp, ds, dsh, Egfr,
emp, Fas2, fj, flz, ft, fz, gammaCOP, garz, Gasp, Gli, grh, ich, if, IKKepsilon, kkv, klar, kune, Lac, M6, Mcr, Membrin, mew, Mkp3, Mmp1, mmy,
Moe, Mtp, mys, Nrg, nrv2, Nrx-IV, obst-A, pasi1, pasi2, pck, peb, Rab35, Rbcn-3A, Rbcn-3B, rhea, rho, Rho1, Sac1, sano, Sec23, Sec24CD, serp, shg, shot, sinu,
Smn, sqh, stan, tau, ttk, vari, verm, Vha68-2, Vhl, wat, wkd, wus, zip, Zpr1

Identifier: GO:0035152
Synonyms: regulation of tracheal tube architecture
Parent terms: is a regulation of biological quality; part of open tracheal system development
Child terms with annotated genes: lumen formation, open tracheal system (34); regulation of tube size, open tracheal system (54); maintenance of epithelial integrity, open tracheal system (13)
